# L-arginine catabolic process

Organism: Canis lupus familiaris
Source: Gene Ontology annotations
Aspect: biological process
Evidence codes: IBA biological aspect of ancestor; IEA electronic annotation

The chemical reactions and pathways resulting in the breakdown of L-arginine.

Genes annotated directly (2):
- NOS2 (nitric oxide synthase 2): involved in, IBA; IEA
- DDAH1 (dimethylarginine dimethylaminohydrolase 1): involved in, IEA

Genes annotated directly: involved in, IBA (5):
LOC119868948, AGMAT, NOS1, OAT, NOS3

Identifier: GO:0006527
Synonyms: arginine breakdown; arginine catabolism; arginine degradation
Parent terms: is a arginine metabolic process; is a amino acid catabolic process; is a proteinogenic amino acid catabolic process
